Organism: Homo sapiens
Source: DSigDB
Evidence: approved drug, PubChem bioassay activity

Targets (15):
- HTR2B (5-hydroxytryptamine receptor 2B): Ki 0.0008 uM; IC50 0.00151 uM; EC50 0.02138 uM
- VDR (vitamin D receptor): Potency 14.1254 uM
- HTR2C (5-hydroxytryptamine receptor 2C): IC50 0.013 uM
- DRD2 (dopamine receptor D2): IC50 0.829 uM
- HTR1F (5-hydroxytryptamine receptor 1F)
- RGS4 (regulator of G protein signaling 4): Potency 15.003 uM
- HTR6 (5-hydroxytryptamine receptor 6): IC50 0.00254 uM
- DRD3 (dopamine receptor D3): IC50 0.167 uM
- HTR2A (5-hydroxytryptamine receptor 2A): IC50 0.00255 uM
- ADRA2A (adrenoceptor alpha 2A): IC50 1.59 uM
- ADRA2B (adrenoceptor alpha 2B): IC50 0.461 uM
- HTR1E (5-hydroxytryptamine receptor 1E)
- CYP2D6 (cytochrome P450 family 2 subfamily D member 6 (gene/pseudogene)): IC50 0.2 uM
- DRD1 (dopamine receptor D1): Potency 0.0052 uM; Potency 0.4467 uM; IC50 1.077 uM
- ALDH1A1 (aldehyde dehydrogenase 1 family member A1): Potency 3.5481 uM

Compound: methylergonovine
